Organism: Homo sapiens
Source: Harmonizome dataset GO Biological Process Annotations 2015
Set type: biological process

Genes (19):
ADORA1, ADORA2B, ATP1A1, ATP1A2, ATP1B1, ATP2A1, CAMK2D, GSTM2, GUCY1A1, IRAG1, KCNJ2, P2RX4, P2RY1, PDE5A, PLN, PRKG1, RGS2, SLC8A1, SOD1

Set: relaxation of muscle
A process in which the extent of muscle contraction is reduced. Muscle relaxation can involve a number of processes including the removal of calcium from the cytoplasm to the sarcoplasmic reticulum lumen through the action of Ca2+ ATPases. In some muscles, calcium-independent pathways also play a role in muscle relaxation by decreasing the phosphorylation state of myosin light chain. (Gene Ontology, GO_0090075)
Link: http://amigo.geneontology.org/amigo/term/GO:0090075
